lung carcinoma
Homo sapiens, DISEASES (Jensen lab), experiments channel; confidence from 1 to 5

A lung cancer that has material basis in abnormally proliferating cells derives from epithelial cells and is located in the lungs and has symptom cough and has symptom chest discomfort or pain and has symptom weight loss and has symptom hemoptysis.

Identifier: DOID:3905
Synonyms: carcinoma of lung
Parent terms: is a lung cancer; is a carcinoma
Child terms with annotated genes: lung non-small cell carcinoma (268); lung small cell carcinoma (16)

Genes annotated directly: confidence 2, TIGA (132):
ABCB5, ABHD16A, ACTMAP, ADAMTS7, APOM, BRCA2, C2, C6orf15, C6orf47, CCDC117, CCHCR1, CD3E, CDCA7L, CFB, CHEK2, CHRM2, CHRNA3, CHRNA5, CHRNB4, CLEC5A, CLIC1, CLPTM1L, CNTNAP2, COPS2, CSNK2B,
CYP2A6, CYP2A7, DCBLD1, DDAH2, DDR1, DNAH11, DNAJB4, DPP6, DXO, EGLN2, EHMT2, FOXP2, FOXP4, FRY, FUBP1, GIPC2, GOPC, GPANK1, GPNMB, HLA-C, HLA-DQA1, HLA-DQA2, HLA-DQB2, HLA-DRA, HLA-DRB1,
HSCB, HSPA1A, HSPA1B, HSPA1L, HYKK, IGF2BP3, IGFBP1, IGFBP3, IREB2, JAML, KLHL7, LRFN2, LSM2, LY6G5B, LY6G5C, LY6G6C, LY6G6D, LY6G6F, MALSU1, MGAM, MIA, MOG, MORF4L1, MPIG6B, MPZL2,
MPZL3, MSH5, MTMR3, MUC22, N4BP2L1, N4BP2L2, NELFE, NEU1, NEXN, NUP42, OR9A4, POLR1H, POU5F1, PPP1R18, PRSS37, PSMA4, PSORS1C1, PSORS1C2, RAB4B, RAD52, ROS1, SAPCD1, SCN2B, SCN4B, SECISBP2L,
SKIC2, SLC44A4, SLC6A18, SLC6A19, SLC6A3, SNRPA, SP4, SP8, TAS2R38, TAS2R5, TCF19, TERT, TMPRSS4, TNXB, TP63, TPRG1, TRIM26, TTC28, UNC5CL, VARS1, VTI1A, VWA7, WHR1, WNK1, XBP1,
ZAR1L, ZBTB12, ZKSCAN3, ZNF479, ZSCAN12, ZSCAN23, ZSCAN31

Genes annotated directly: confidence 1, TIGA (127):
- CHRNA2 (cholinergic receptor nicotinic alpha 2 subunit)
- EIF2S2 (eukaryotic translation initiation factor 2 subunit beta)
- HLA-B (major histocompatibility complex, class I, B)
- RAB3C (RAB3C, member RAS oncogene family)
- ASIP (agouti signaling protein)
- H1-5 (H1.5 linker histone, cluster member)
- PPP1R3A (protein phosphatase 1 regulatory subunit 3A)
- ZNF184 (zinc finger protein 184)
- IRF4 (interferon regulatory factor 4)
- NRF1 (nuclear respiratory factor 1)
- SLC29A4 (solute carrier family 29 member 4)
- TMEM229A (transmembrane protein 229A)
- STRIP2 (striatin interacting protein 2)
- ZNF391 (zinc finger protein 391)
- OR2W1 (olfactory receptor family 2 subfamily W member 1)
- OR2B6 (olfactory receptor family 2 subfamily B member 6)
- H4C7 (H4 clustered histone 7)
- SMKR1 (small lysine rich protein 1)
- GNL1 (G protein nucleolar 1)
- ITPKC (inositol-trisphosphate 3-kinase C)
- H3C1 (H3 clustered histone 1)
- H4C6 (H4 clustered histone 6)
- RASGRF1 (Ras protein specific guanine nucleotide releasing factor 1)
- NKAPL (NFKB activating protein like)
- TRIM39 (tripartite motif containing 39)
- H4C1 (H4 clustered histone 1)
- BTN3A2 (butyrophilin subfamily 3 member A2)
- GNAI1 (G protein subunit alpha i1)
- PTK2B (protein tyrosine kinase 2 beta)
- CDK6 (cyclin dependent kinase 6)
- PDE1C (phosphodiesterase 1C)
- PSMB9 (proteasome 20S subunit beta 9)
- SEMA3D (semaphorin 3D)
- BTN2A1 (butyrophilin subfamily 2 member A1)
- H4C11 (H4 clustered histone 11)
- OR2J2 (olfactory receptor family 2 subfamily J member 2)
- H3C12 (H3 clustered histone 12)
- HLA-DOB (major histocompatibility complex, class II, DO beta)
- SMIM30 (small integral membrane protein 30)
- SLC17A3 (solute carrier family 17 member 3)
- OR2B2 (olfactory receptor family 2 subfamily B member 2)
- TAP1 (transporter 1, ATP binding cassette subfamily B member)
- H3C8 (H3 clustered histone 8)
- HDAC9 (histone deacetylase 9)
- HLA-DRB5 (major histocompatibility complex, class II, DR beta 5)
- GRM8 (glutamate metabotropic receptor 8)
- H2AC14 (H2A clustered histone 14)
- DDX52 (DExD-box helicase 52)
- H4C8 (H4 clustered histone 8)
- LSM5 (LSM5 homolog, U6 small nuclear RNA and mRNA degradation associated)
- H4C2 (H4 clustered histone 2)
- DLC1 (DLC1 Rho GTPase activating protein)
- H3C11 (H3 clustered histone 11)
- H2AC13 (H2A clustered histone 13)
- H4C12 (H4 clustered histone 12)
- HNF1B (HNF1 homeobox B)
- H1-3 (H1.3 linker histone, cluster member)
- MRM2 (mitochondrial rRNA methyltransferase 2)
- H2BC13 (H2B clustered histone 13)
- GALNT17 (polypeptide N-acetylgalactosaminyltransferase 17)
- H4C13 (H4 clustered histone 13)
- EPHX2 (epoxide hydrolase 2)
- H1-1 (H1.1 linker histone, cluster member)
- ZSCAN16 (zinc finger and SCAN domain containing 16)
- MIPEP (mitochondrial intermediate peptidase)
- ADCY1 (adenylate cyclase 1)
- AK5 (adenylate kinase 5)
- ZSCAN26 (zinc finger and SCAN domain containing 26)
- SLC17A2 (solute carrier family 17 member 2)
- NCR2 (natural cytotoxicity triggering receptor 2)
- H2BC14 (H2B clustered histone 14)
- AUTS2 (activator of transcription and developmental regulator AUTS2)
- TNFRSF19 (TNF receptor superfamily member 19)
- RPP21 (ribonuclease P subunit p21)
- VWC2 (von Willebrand factor C domain containing 2)
- TRIM27 (tripartite motif containing 27)
- MYO1G (myosin IG)
- RALY (RALY heterogeneous nuclear ribonucleoprotein)
- SEMA6D (semaphorin 6D)
- ZNF165 (zinc finger protein 165)
- TRIM38 (tripartite motif containing 38)
- PDE4D (phosphodiesterase 4D)
- POT1 (protection of telomeres 1)
- H2BC10 (H2B clustered histone 10)
- DUSP22 (dual specificity phosphatase 22)
- PGBD1 (piggyBac transposable element derived 1)
- TWIST1 (twist family bHLH transcription factor 1)
- ZNF322 (zinc finger protein 322)
- AHCY (adenosylhomocysteinase)
- KRABD1 (KRAB domain containing 1)
- CLU (clusterin)
- ERC1 (ELKS/RAB6-interacting/CAST family member 1)
- H2AC17 (H2A clustered histone 17)
- GPX5 (glutathione peroxidase 5)
- ZKSCAN8 (zinc finger with KRAB and SCAN domains 8)
- PSMB8 (proteasome 20S subunit beta 8)
- BTN2A2 (butyrophilin subfamily 2 member A2)
- HIGD1A (HIG1 hypoxia inducible domain family member 1A)
- CTSH (cathepsin H)
- H3C10 (H3 clustered histone 10)
- GPX6 (glutathione peroxidase 6)
- EXOC2 (exocyst complex component 2)
- BTN1A1 (butyrophilin subfamily 1 member A1)
- AVL9 (AVL9 cell migration associated)
- BTN3A3 (butyrophilin subfamily 3 member A3)
- ZNF311 (zinc finger protein 311)
- PPIA (peptidylprolyl isomerase A)
- H2AC16 (H2A clustered histone 16)
- MUC21 (mucin 21, cell surface associated)
- H2BC9 (H2B clustered histone 9)
- H2AC15 (H2A clustered histone 15)
- ZNF662 (zinc finger protein 662)
- MAD1L1 (mitotic arrest deficient 1 like 1)
- PURB (purine rich element binding protein B)
- SLC25A13 (solute carrier family 25 member 13)
- H2BC15 (H2B clustered histone 15)
- H2BC17 (H2B clustered histone 17)
- ACKR2 (atypical chemokine receptor 2)
- ZKSCAN4 (zinc finger with KRAB and SCAN domains 4)
- SCARA3 (scavenger receptor class A member 3)
- WIPI2 (WD repeat domain, phosphoinositide interacting 2)
- CYP8B1 (cytochrome P450 family 8 subfamily B member 1)
- SLC30A1 (solute carrier family 30 member 1)
- TAP2 (transporter 2, ATP binding cassette subfamily B member)
- H3C7 (H3 clustered histone 7)
- H2AZ2 (H2A.Z variant histone 2)
- RD3 (RD3 regulator of GUCY2D)

Further genes annotated to more specific terms (127):
ABCB1, ABT1, ACTR2, ACTR3B, ACTRT3, ACVR1B, ACVRL1, AGBL3, AIF1, ANKRD33, AQP3, AQP7, ATP8B4, BAG6, BAZ1A, BPTF, BTN3A1, BTNL2, C17orf58, CADPS2, CARMIL1, CASP10, CASP8, CD3D, CD3G,
CDKN2A, CDKN2B, CFLAR, COL11A2, CYREN, DCAF16, DMRTA1, DTWD1, EGFR, FAM184B, FAM227B, FEZF1, FGF7, FLACC1, GALK2, H1-2, H1-4, H1-6, H2AC1, H2AC11, H2AC12, H2AC4, H2AC6, H2AC7, H2AC8,
H2BC1, H2BC11, H2BC12, H2BC3, H2BC4, H2BC5, H2BC6, H2BC7, H2BC8, H3C4, H3C6, H4C3, H4C4, H4C5, H4C9, HFE, HLA-A, HLA-DOA, HLA-DPA1, HLA-DPB1, HLA-G, HMGN4, IKZF1, LCORL, LHX6,
LRRC31, LRRC34, LRRIQ4, LST1, LTA, LTB, MKLN1, MORN5, MRRF, MTAP, MYNN, NCAPG, NCR3, NDUFA8, NFKBIL1, NFX1, NOL6, NOTCH4, NR1H4, NR4A1, NRG1, PDS5B, POM121L2, PON1, PPP1R9A,
PRRC2A, PRSS16, RBM18, RUNDC3B, SCGN, SCYL2, SEMA3C, SH3PXD2A, SLC17A1, SLC17A4, SLC17A8, SLC25A40, SLK, SPMIP7, SPRED2, STN1, STRA8, TAMALIN, TMEM140, TNF, TSBP1, TTLL11, VARS2, WDR91, XXYLT1,
ZNF92, ZSCAN9
